Set: Fetal Development-L2-Eye-Lens Fibre Cells
Species: Homo sapiens
Database: Enrichr library Azimuth 2023
Set type: marker genes of a cell type
Resource: https://azimuth.hubmapconsortium.org/

Genes (9):
BFSP1, CRYBA4, CRYAA, BFSP2, MIP, CRYBB2, CRYGC, CRYBA1, LIM2
